Relations of Homo sapiens ACADSB in curated interaction databases, through Pathway Commons

ACADSB interacts with AAR2 (BioGRID) [PMID 28561026]; AARS2 (BioGRID) [PMID 34079125]; ACAD8 (BioGRID) [PMID 26344197]; ACTR1A (BioGRID) [PMID 26344197]; AK4 (BioGRID) [PMID 31536960]; ATP6V1A (BioGRID) [PMID 35831314]; BMPR1A (BioGRID) [PMID 27684187]; C1QBP (BioGRID) [PMID 32877691]; C9orf78 (BioGRID) [PMID 35241646]; CCNF (BioGRID) [PMID 36114006]; CFTR (IntAct) [PMID 36012204]; CLEC16A (BioGRID) [PMID 36538041]; CLPP (IntAct/BioGRID) [PMID 26058080, 31056398, 32628020]; COX8A (BioGRID) [PMID 34079125]; CS (BioGRID) [PMID 34079125]; DDX39A (BioGRID) [PMID 32393512]; DRG1 (BioGRID) [PMID 33957083]; DRG2 (BioGRID) [PMID 33957083]; EGFR (BioGRID) [PMID 24797263]; EGLN3 (BioGRID) [PMID 26972000]; FAF2 (BioGRID) [PMID 26389662]; FBF1 (IntAct/BioGRID) [PMID 26638075]; GATD3 (BioGRID) [PMID 32877691]; GOLGA4 (BioGRID) [PMID 33961781]; HNF4A (BIND) [PMID 14988562].
ACADSB interacts with HSCB (IntAct/BioGRID) [PMID 28380382, 33957083]; HSPD1 (IntAct/BioGRID) [PMID 29568061]; IMMP1L (IntAct/BioGRID) [PMID 31617661]; IMMP2L (IntAct/BioGRID) [PMID 31617661]; KDSR (BioGRID) [PMID 26344197]; LRRK2 (IntAct) [PMID 31046837]; LYPLA1 (BioGRID) [PMID 31536960]; MFSD4A (BioGRID) [PMID 33961781]; MGST3 (IntAct) [PMID 29568061]; MRM1 (BioGRID) [PMID 29568061]; MS4A4A (IntAct/BioGRID) [PMID 30833792]; NR3C1 (BioGRID) [PMID 31182584, 35124280]; PARL (IntAct/BioGRID) [PMID 31617661]; PCSK1 (BioGRID) [PMID 33961781]; PDHA1 (BioGRID) [PMID 34079125]; PDK1 (IntAct/BioGRID) [PMID 29568061]; PHB1 (BioGRID) [PMID 27025967]; PJA2 (BioGRID) [PMID 35918402]; PLEKHA4 (BioGRID) [PMID 31091453]; PRKN (BioGRID) [PMID 35256949, 35509820]; PRSS16 (BioGRID) [PMID 26344197]; PXDN (IntAct/BioGRID) [PMID 28514442]; RAF1 (BioGRID) [PMID 36244648]; RPGRIP1 (IntAct/BioGRID) [PMID 26638075]; RPGRIP1L (IntAct/BioGRID) [PMID 26638075].
ACADSB interacts with SAR1B (BioGRID) [PMID 35271311]; SCPEP1 (BioGRID) [PMID 35831314]; SLC16A11 (IntAct) [PMID 28666119]; SMAD4 (BioGRID) [PMID 31932471]; SMU1 (BioGRID) [PMID 37689310]; SNTG1 (BioGRID) [PMID 33961781]; SPRTN (BioGRID) [PMID 33567341]; TCTN3 (IntAct/BioGRID) [PMID 26638075]; THOC2 (IntAct/BioGRID) [PMID 26496610]; TIPARP (BioGRID) [PMID 35439318]; TRIM67 (BioGRID) [PMID 36215168]; TRMT61B (IntAct/BioGRID) [PMID 29568061]; TSFM (BioGRID) [PMID 32877691]; TXNDC12 (BioGRID) [PMID 31536960]; USP19 (IntAct/BioGRID) [PMID 19615732]; VCP (BioGRID) [PMID 29540532]; WWOX (BioGRID) [PMID 30619736]; XRCC6 (BioGRID) [PMID 35831314]; YTHDF1 (BioGRID) [PMID 26186194]; ZRANB1 (BioGRID) [PMID 35944360].